microRNA set: SLC46A3
Species: Homo sapiens
Database: miEAA, miRTarBase mature

microRNAs (16):
hsa-miR-124-3p, hsa-miR-128-3p, hsa-miR-144-3p, hsa-miR-192-5p, hsa-miR-215-5p, hsa-miR-216a-3p, hsa-miR-224-5p, hsa-miR-27a-3p, hsa-miR-27b-3p, hsa-miR-335-5p, hsa-miR-3681-3p, hsa-miR-410-3p, hsa-miR-6796-3p, hsa-miR-6826-5p, hsa-miR-99a-3p, hsa-miR-99b-3p
